# myofibrillar myopathy 9

Organism: Xenopus tropicalis
Source: Alliance of Genome Resources disease annotations
Evidence codes: IEA electronic annotation

A myofibrillar myopathy characterized by adult onset of slowly progressive muscle weakness involving the diaphragm and resulting in respiratory insufficiency that has material basis in heterozygous mutation in the TTN gene on chromosome 2q31.

Associated genes (1):
- ttn (titin): implicated via orthology, IEA based on TTN (Hsa)

Identifier: DOID:0111188
Synonyms: distal myopathy with early respiratory failure, autosomal dominant; Edstrom Myopathy; hereditary inclusion body myopathy with early respiratory failure; Hereditary Myopathy with Early Respiratory Failure; HIBM-ERF; HMERF
Parent terms: is a myofibrillar myopathy; is a respiratory failure; is a distal myopathy
